3-hydroxyphenylpropionic acid transmembrane transport
Pseudomonas aeruginosa PAO1, Gene Ontology annotations

The directed movement of 3-hydroxyphenylpropionic acid across a lipid bilayer, from one side of a membrane to the other.

Identifier: GO:0042920
Synonyms: 3-(3-hydroxyphenyl)propionic acid transport; m-hydroxyphenylpropionic acid transport
Parent terms: is a monocarboxylic acid transport; is a organic hydroxy compound transport
Aspect: biological process
Evidence codes: IBA biological aspect of ancestor

Genes annotated directly (1):
- mucK (cis,cis-muconate transporter MucK): involved in, IBA
